# TG(20:3n6/20:3n6/20:4(5Z,8Z,11Z,14Z))

Organism: Homo sapiens
Source: Harmonizome dataset HMDB Metabolites of Enzymes
Set type: metabolite
Association: protein-metabolite associations by manual literature curation
Measurement: association by literature curation

Genes (34):
LIPF, PLB1, APOA1, LIPA, CD36, P4HB, APOB, MOGAT2, CETP, MGLL, MOGAT3, APOA5, LIPC, CPT1A, PNLIPRP2, PNLIP, PNLIPRP1, PNPLA4, CPT2, APOE, DGAT1, CEL, PNPLA3, APOC3, SLC27A1,
DGAT2, CES1, LPL, CPT1B, MOGAT1, LIPG, MTTP, APOA4, LIPE

Link: http://www.hmdb.ca/metabolites/HMDB53870
